Gene list: PMC9314400-41467 2022 31950 MOESM7 ESM.xlsx-PC non-DM DEGs-Unnamed 0 DMPK
Species: Homo sapiens
Database: Enrichr library Rummagene kinases
Study: PMC9314400
Set type: gene sets mined from supplementary tables of open-access papers
Resource: https://rummagene.com/

Genes (578):
A2M, ABTB1, ACTB, ACTN4, ADAMTS1, ADAMTS4, ADAMTS5, AEBP1, AGT, AHNAK, AKAP13, AKIRIN1, ALDH2, ALDOA, ALKAL2, ANGPT4, ANGPTL4, ANXA1, ANXA2, ANXA2P2, AP2M1, AP3S1, APOC1, APOD, APOE,
APOLD1, APRT, ARHGAP29, ARHGAP42, ARHGAP6, ARHGDIB, ARID5B, ARPC5, ASAP1, ATF2, ATF3, ATP5F1B, ATP5F1E, ATP5F1EP2, ATP5MC1, ATP5MC2, ATP5MJ, B2M, B3GNT2, BAZ2B, BCAM, BCL6, BDP1, BEX4, BMP2,
BMP5, BST2, BTG1, BTG2, BZW1, C1QBP, C1QTNF1, CADM1, CALD1, CAMK2N1, CASQ2, CAT, CAV1, CAV2, CAVIN3, CBFA2T3, CCDC3, CCDC71L, CCDC80, CCL2, CCL8, CCN1, CCN2, CCND1, CCND2,
CCNG2, CCZ1, CCZ1B, CD151, CD44, CD46, CD63, CD74, CD81, CD9, CDC42EP4, CDK12, CDKN1A, CEBPB, CEBPD, CEBPZ, CEP126, CEP290, CEP57, CFD, CFH, CHD9, CHN1, CLIC4, CLK1,
CLSTN2, CLU, CMTM6, COL18A1, COL3A1, COL4A1, COMMD6, COPRS, COX4I2, COX6A1, COXFA4L2, CPE, CPM, CRISPLD2, CRLF1, CRYAB, CSGALNACT1, CSNK1A1, CSRNP1, CSRP2, CTDSP1, CYP1B1, DAAM1, DARS1, DCN,
DDIT3, DDIT4, DDX21, DEPP1, DES, DGKZ, DIMT1, DIPK1C, DLC1, DNAJA1, DNAJB4, DPT, DSTN, ECRG4, EEA1, EEF1B2, EEF1D, EFHD1, EGFLAM, EGR1, EIF1, EIF1AX, EIF1AY, EIF1B, EIF2AK2,
EIF3D, EMP1, EMX2, ENDOD1, ENTPD2, EPAS1, EPHX1, EPS8, EPS8L1, ESAM, EZR, FABP4, FAM107A, FAM110A, FBXO32, FHL5, FILIP1, FILIP1L, FKBP5, FNDC3B, FOSL2, FOXC1, FOXO3, FRMD3, FRZB,
FXYD6, FXYD6P3, GABARAPL2, GADD45A, GADD45G, GATAD1, GCC2, GDI1, GJA4, GJC1, GLUL, GNAI2, GOLGA4, GOLGB1, GPER1, GPM6B, GPRC5C, GPX3, H1-10, H3-3A, H3-5, HBA1, HBA2, HBB, HBD,
HEXIM1, HGF, HIF1A, HIGD1B, HLA-DRA, HMCN2, HMGN2, HNRNPA0, HNRNPC, HNRNPCL1, HNRNPCL2, HNRNPCL4, HNRNPDL, HNRNPU, HSD17B11, HSPA8, ID2, ID3, IER2, IER5L, IFI27, IFI27L1, IFI27L2, IFIT2, IGF1,
IGFBP2, IGFBP3, IGFBP5, IGFBP7, IGSF21, IRF1, IRF2BP2, ISYNA1, ITGB1, ITIH5, ITM2B, JADE1, JAG1, JMJD1C, JUN, JUNB, JUND, KIF5B, KLF2, KLF6, KLF9, KLHL23, KRR1, LAMB2, LDB3,
LGALS3, LHFPL6, LIFR, LMO3, LMOD1, LPL, LRP1, LRRFIP1, LSP1, LTBP4, MAFB, MAFF, MANF, MAP1LC3B, MAP1LC3B2, MAPK10, MARCKS, MASP1, MCL1, MCM7, MDK, MEF2C, MFGE8, MGLL, MIER1,
MINDY2, MLH3, MOCS1, MRPS26, MT-ATP6, MT-CO1, MT-CO2, MT-CO3, MT-CYB, MT-ND1, MT-ND2, MT-ND3, MT-ND4, MT-ND4L, MT-ND5, MT1X, MT2A, MTHFD2, MTREX, MXI1, MYADM, MYL9, MYLK, MYO1B, MYOC,
MYOF, N4BP2L1, NACA, NAMPT, NAPA, NCK2, NCOA7, NDRG1, NDUFB1, NET1, NEXN, NFE2L2, NFIB, NFIL3, NFKBIA, NHERF2, NHP2, NIN, NIT2, NKAPD1, NLRP1, NME4, NNMT, NOP53, NPNT,
NR2F2, NR4A1, NR4A2, NREP, NRGN, NSD1, NSD3, NUDT4, OAF, OAT, OAZ2, ODC1, OSR2, OTUB1, PABPC1, PABPC3, PALLD, PBXIP1, PCBP1, PCM1, PCMTD1, PDGFRB, PDK4, PDLIM5, PER1,
PFDN5, PGF, PGM5, PHLDA1, PI15, PICALM, PIGP, PIP5K1B, PKIG, PLA2G2A, PLA2G5, PLCE1, PLCL1, PLN, PLPP3, PLXDC1, PMEPA1, PMP22, PNRC1, PPDPF, PPP1CB, PPP1CC, PPP1R12A, PPP1R12B, PPP1R14A,
PPP1R14B, PRP4K, PRPH, PSMB3, PSMB9, PSME2, PTEN, PTGDS, PTGER3, PTN, PTP4A3, PUM3, RAB1A, RAB31, RAB34, RAB5A, RARRES2, RASD1, RASD2, RASL11A, RASL12, RBBP6, RBM3, RBMX, RCSD1,
RERG, RERGL, RGCC, RGS16, RGS3, RGS5, RHOB, RHOBTB3, RHOQ, RIF1, RNF24, RNPC3, ROCK1, ROCK2, RPL10A, RPL11, RPL12, RPL13, RPL14, RPL15, RPL17, RPL18, RPL18A, RPL19, RPL21,
RPL22, RPL23A, RPL26, RPL26L1, RPL27, RPL27A, RPL28, RPL3, RPL30, RPL32, RPL34, RPL35A, RPL36, RPL36A, RPL36AL, RPL37, RPL37A, RPL37AP8, RPL39, RPL5, RPL7A, RPL9, RPLP0, RPLP0P6, RPLP1,
RPLP2, RPS10, RPS11, RPS12, RPS13, RPS14, RPS15A, RPS16, RPS18, RPS19, RPS21, RPS23, RPS24, RPS26, RPS26P11, RPS27, RPS27A, RPS29, RPS3A, RPS4X, RPS6, RPS9, RPSA, RPSA2, S100A10,
S100A11, S100A13, S100A4, S100A6, S1PR3, SARAF, SAT1, SAV1, SCN1B, SEC11A, SELENBP1, SERINC1, SERPINI1, SERTAD1, SESN1, SFPQ, SLC12A2, SLC25A25, SLC38A2, SLC40A1, SLC7A2, SLITRK4, SMCHD1, SMIM3, SMOC1,
SMTN, SNAI2, SNRPD2, SOCS3, SOD2, SORBS2, SOX4, SP3, SPARC, SPARCL1, SPATS2L, SPON2, SPPL2A, SPRY2, SPRYD3, SRSF7, SSTR2, ST6GALNAC6, STOM, SULF2, TAX1BP1, TBX2, TCEA1, TCF15, TCF4,
TECR, TENT5A, TFPI, TGFBI, TIMP2, TIMP3, TIPARP, TJP1, TLE1, TM4SF1, TMEM100, TMEM176A, TMEM176B, TMEM18, TMEM38B, TMEM47, TMSB10, TOMM7, TOPORS, TPD52L1, TPM1, TPM2, TPT1, TPT1P8, TSC22D1,
TSC22D3, TSPAN3, TTYH1, TUBA1A, TUBA1C, TUBB4B, TUT4, TXNIP, UBA2, UBA52, UBALD2, UBE2D3, UBE2H, UPF3A, UVRAG, VAMP2, VCL, VMP1, VWF, WBP4, WNT6, ZBED6, ZBTB16, ZFAND5, ZFP36,
ZFP36L1, ZFR, ZNF580
